regulation of neurogenesis
Homo sapiens, Harmonizome dataset GO Biological Process Annotations 2025

Any process that modulates the frequency, rate or extent of neurogenesis, the origin and formation of neurons. (Gene Ontology, GO_0050767)

Link: http://amigo.geneontology.org/amigo/term/GO:0050767
Set type: biological process
Association: gene-biological process associations from curated gene annotations
Measurement: association by literature curation

Genes (67):
HEY2, SERPINF1, FXR1, RASSF10, KHDC3L, RBM15, HES6, BHLHE41, CX3CL1, WNT3A, IL1B, BMAL1, IL6, NUMBL, HES7, LOC102724023, HMGB2, ANXA2, WNT7A, SORL1, APPL2, YAP1, HELT, NUMB, GPER1,
CCL11, IFNG, DLL1, PAX6, RGS14, HES2, MMP12, NF2, BHLHE40, LEF1, SOX11, CX3CR1, HES5, NAP1L1, HOOK3, NOTCH1, ASCL2, HES3, HLTF, TRIM32, OPRM1, HEY1, ARMCX5-GPRASP2, PRUNE1, WNT3,
DYNLT1, REST, TGM2, B2M, TNF, HEYL, S100A10, ZNF335, LRP2, PCM1, PER2, DOCK7, YTHDF2, ASCL1, SNW1, CTNNB1, LIG4
